Organism: Drosophila melanogaster
Source: Gene Ontology annotations
Aspect: biological process
Evidence codes: IGI genetic interaction; IMP mutant phenotype

Genes annotated directly (29):
- disco-r (disco-related): involved in, IMP PMID:16962574
- vg (vestigial): involved in, IMP PMID:16950871
- cbt (cabut): involved in, IMP PMID:21494610
- upd1 (unpaired 1): involved in, IMP PMID:28045022
- dally (division abnormally delayed): involved in, IMP PMID:15963974
- gus (gustavus): involved in, IMP PMID:20123973
- Grasp65 (Grasp65): involved in, IMP PMID:18267086
- aos (argos): involved in, IMP PMID:12930782
- Egfr (Epidermal growth factor receptor): involved in, IMP PMID:12930782
- arm (armadillo): involved in, IMP PMID:16962574
- dome (domeless): involved in, IMP PMID:28045022
- fog (folded gastrulation): involved in, IMP PMID:24222713
- brk (brinker): involved in, IMP PMID:16171794
- Timp (Tissue inhibitor of metalloproteases): involved in, IMP PMID:16962574
- dpp (decapentaplegic): involved in, IMP PMID:9230443
- bi (bifid): involved in, IMP PMID:15063183; IMP PMID:18171611
- scrib (scribble): involved in, IMP PMID:15611336
- CNBP (CCHC-type zinc finger nucleic acid binding protein): involved in, IMP PMID:24275942
- Tap42 (Two A-associated protein of 42kDa): involved in, IMP PMID:22701670
- Mad (Mothers against dpp): involved in, IMP PMID:9230443
- Pkn (Protein kinase N): involved in, IMP PMID:17507675
- en (engrailed): involved in, IGI with dome PMID:28045022; IMP PMID:28045022
- Stat92E (Signal-transducer and activator of transcription protein at 92E): involved in, IMP PMID:28045022
- Ras85D (Ras oncogene at 85D): involved in, IMP PMID:12930782
- pygo (pygopus): involved in, IMP PMID:16962574
- hop (hopscotch): involved in, IMP PMID:28045022
- l(2)gd1 (lethal (2) giant discs 1): involved in, IMP PMID:12648493
- mthl1 (methuselah-like 1): involved in, IGI with fog PMID:24222713; IMP PMID:24222713
- Raf (Raf oncogene): involved in, IMP PMID:12930782

Further genes annotated to more specific terms (265):
Actbeta, alphaSnap, anchor, ap, app, ara, Arf1, Arf6, arr, ash2, ast, Asx, ATP6AP2, Atx-1, Axn, babo, Bap170, bbg, blo, brm, bs, Bx, by, CadN, caup,
Cbl, Cdc42, cg, CG12069, CG31406, Chd1, Chi, cic, Cip4, ck, cmb, cnk, cora, corto, cos, crol, CSN8, ct, ctp, Cul3, cv-2, cv-c, cv-d, dachs, Dad,
daw, Dd, Delta, Dg, dgo, Dll, dlp, Dok, dpy, Dr, Drak, drk, ds, dsh, Duox, dve, dy, Dys, ebi, EcR, ed, elgi, EloA, EloB, EloC,
emc, f, Fhos, fj, Fkbp14, flr, flw, fng, frc, frtz, fry, ft, fuss, fw, fz, fz2, Galphao, Galphas, gbb, Gclc, GEFmeso, Gli, Gprk2, grk, Gug,
H, heph, hh, Hipk, how, Hr51, Hs6st, hth, hyx, ics, if, Ilk, in, inv, jing, jumu, kis, kn, ksr, LanB1, lft, lgs, LIMK1, Lpin, Lpt,
ltl, m, mam, mav, Mbs, Med, mew, mir-1, mir-932, mir-9a, mirr, Mkp3, mor, Mrtf, msk, Mtl, mwh, myo, MYPT-75D, mys, N, Nedd4, net, neur, nmo,
nord, Nost, nw, osa, Osi17, p115, p38b, Pal1, pan, par-1, parvin, Past1, pcm, Pcyt1, PDZ-GEF, peg, peng, Pgcl, Phm, pio, pk, Pka-C1, Pka-C2, Pka-C3, Plzf,
pnt, pnut, pot, Poxn, psq, ptc, put, px, qua, Rabex-5, Rac1, Rap1, RasGAP1, Rbfox1, Rbsn-5, rhea, rho, Rho1, RhoGEF2, rl, Rok, S, S6kII, salm, salr,
sax, sbb, sca, scaf, scw, sd, Sdb, Septin1, Septin5, Ser, sfl, sgg, sha, Shc, shg, shn, shot, SMC3, smo, Smox, smp-30, sn, sno, Snr1, Socs36E,
sog, spdi, spen, spi, Spn88Ea, sqh, Src42A, stan, stck, step, Stim, Su(dx), Su(H), Su(var)3-3, svr, Tak1, tay, tkv, tld, tnc, tok, tow, trc, Trl, trol,
tsh, tsr, tx, unk, Usp8, Vang, vn, vri, wg, wls, wmd, Ype, zfh2, zip, Zyx

GO term: wing disc morphogenesis
The process in which the anatomical structures derived from the wing disc are generated and organized. This includes the transformation of a wing imaginal disc from a monolayered epithelium in the larvae of holometabolous insects into recognizable adult structures including the wing hinge, wing blade and pleura.
Identifier: GO:0007472
Synonyms: wing disc metamorphosis
Parent terms: is a imaginal disc morphogenesis; part of wing disc development
Child terms with annotated genes: imaginal disc-derived wing morphogenesis (281); notum morphogenesis (5)
